# Synthesis of epoxy (EET) and dihydroxyeicosatrienoic acids (DHET)

Organism: Homo sapiens
Source: Harmonizome dataset Reactome Pathways
Set type: pathway
Association: protein-pathway associations from curated pathways
Measurement: association by literature curation

Genes (8):
CYP2J2 CYP2C8 EPHX2 CYP2C9 CYP1A1 CYP2C19 CYP1B1 CYP1A2

Link: http://www.reactome.org/PathwayBrowser/#/R-HSA-2142670
